Organism: Caenorhabditis elegans
Source: Gene Ontology annotations
Aspect: cellular component
Evidence codes: IBA biological aspect of ancestor; ISS sequence or structural similarity

Genes annotated directly (3):
- wdr-12 (Ribosome biogenesis protein WDR12 homolog): part of, ISS
- lpd-7 (Pescadillo homolog): part of, IBA
- bop-1 (Ribosome biogenesis protein BOP1 homolog): part of, IBA

GO term: PeBoW complex
A protein complex that is involved in coordinating ribosome biogenesis with cell cycle progression. In human, it is composed of Pes1, Bop1, and WDR12; in Saccharomyces the proteins are known as Nop7p, Erb1 and Ytm1 respectively.
Identifier: GO:0070545
Parent terms: is a nuclear protein-containing complex; part of nucleolus; part of 90S preribosome
